COQ7 (Homo sapiens): relations recorded in curated interaction databases

COQ7 interacts with AARS2 (BioGRID) [PMID 33961781]; APEX1 (BioGRID) [PMID 28986522]; ATP5F1C (BioGRID) [PMID 27499296]; ATP5F1E (BioGRID) [PMID 27499296]; BIRC5 (DIP) [PMID 27389535]; BOLA3 (BioGRID) [PMID 27499296]; C1QBP (BioGRID) [PMID 27499296]; CHCHD2 (BioGRID) [PMID 27499296]; CLPP (DIP) [PMID 27389535]; COQ3 (BioGRID) [PMID 27499296]; COQ4 (BioGRID) [PMID 27499296]; COQ5 (BioGRID) [PMID 27499296]; COQ8A (BioGRID) [PMID 27499296]; COQ8B (BioGRID) [PMID 27499296]; COQ9 (BioGRID) [PMID 27499296]; CYCS (BioGRID) [PMID 27499296]; DNAJC19 (DIP) [PMID 27389535]; ECH1 (BioGRID) [PMID 27499296]; GLRX5 (BioGRID) [PMID 27499296]; GPX4 (DIP) [PMID 27389535]; HNF1A (BIND) [PMID 14988562]; IDE (BioGRID) [PMID 27499296]; NRDC (BioGRID) [PMID 27499296]; NSUN4 (DIP) [PMID 27389535]; PITRM1 (BioGRID) [PMID 27499296].
COQ7 interacts with PMPCA (BioGRID) [PMID 27499296]; PMPCB (BioGRID) [PMID 27499296]; POLDIP2 (BioGRID) [PMID 27499296]; PTCD1 (DIP) [PMID 27389535]; PTPMT1 (BioGRID) [PMID 27499296]; RAB11B (DIP) [PMID 27389535]; RBM22 (BioGRID) [PMID 22246180].
COQ7 is affected by FAD(3-) (IntAct) [PMID 14681455]; iron cation (IntAct) [PMID 14681455].
COQ7 is in a complex with COQ3 (IntAct) [PMID 14681455]; COQ4 (IntAct) [PMID 14681455]; COQ5 (IntAct) [PMID 14681455]; COQ6 (IntAct) [PMID 14681455]; COQ9 (IntAct) [PMID 14681455].